Transcription factor: ZBTB17 (zinc finger and BTB domain containing 17)
Species: Homo sapiens
Database: ChEA3 tissue library, brain
Content: genes co-expressed with the factor in samples of this tissue

Co-expressed genes (300):
GGTLC4P, GGTLC1, KRT28, RP11-214K3.5, MYO5BP1, RP11-107P7.6, RNF139, ADCK5, TMPRSS11GP, AFTPH, GGTLC3, RP11-599B13.6, RP11-393I2.2, GGT2P, TSSC4, RP11-586E1.1, SPDYC, TENT5C, ARHGAP33, CTC-470E21.1, MYADML2, HBM, GYPE, DCAF13P1, OR51B4,
CIMAP1A, SEMA3B, KDM5B, RNH1, KEL, ARSA, SIRT2, AC118758.1, RP1-27O5.3, DISP3, BLVRB, APLP1, GGT1, LCAT, GPAA1, PNPLA6, RAMP1, IRF2BP1, HMGA1P7, FA2H, BSG, PLXNB1, RUSF1, GSN, PTOV1,
DPP7, MAG, PACS2, PLXNB3, SPSB3, IGSF8, SUN2, IPO13, FAAH, TESK1, GJA5, AF213884.1, TBX15, CMTM5, TELO2, PYY2, ACO2, ACAP3, CDC42EP1, TFE3, SGCA, ZNF778, IDH3G, KLK6, ZNF135,
NACAD, TMPRSS11CP, DCHS1, HIP1R, S1PR5, PRDX5, STRN4, ACKR1, HSPA2, PPP1R14A, CYP27A1, NUMA1, NDST1, RNASE1, SLC27A1, PRRC2A, MAL, RP11-108M11.3, SHC2, NAPA, TSC22D4, ARFGAP1, MAP1LC3A, TRAJ38, NLGN2,
RUSC2, UBA1, TMEM132A, PAQR6, FEZ1, AP2M1, AC104532.2, CHERP, HSPE1P25, RP13-1056D16.2, CLDN5, TMBIM1, TSPAN15, PPP2R1A, BIN1, GIPC1, TBC1D10C, GPX4, ACADVL, RPL31P54, MLF2, RP11-506H20.2, CLIP2, COPE, RP11-61K20.1,
GPSM1, SSH3, FLYWCH1, PRKCSH, BOK, CELSR3, CSRP1, PHLDB1, AC007325.2, RAB1B, EXOC7, GUK1, ADAM15, RP11-712B9.5, FAM20C, TRADD, ANAPC2, STOML1, MAGED4, SUPT5H, MYL6P1, RAMP3, PLD3, HHATL, TMC6,
HDAC5, B4GALNT4, CBR1, TTYH2, HID1, EFHD1, GGT7, SHISA4, GPR37L1, CAMSAP3, PCSK1N, CKB, NDUFA13, NANOGP5, HBZ, PLEKHB1, CIC, SNORC, NDUFS7, ARRDC2, MAZ, XAB2, SUN1, BNIP3P3, INTS1,
WBP2, TMEM259, APC2, GAL3ST1, MGRN1, MEGF8, SCAF1, TUBB3, POR, TUBB2A, CHAD, GPR37, PREX1, TMEM171, ATN1, GPC1, MIB2, SH3TC1, DHRS7C, TNFSF12, FAM50B, TMEM151A, ROGDI, GPS1, HAGHL,
FAM3A, FBXW5, BTBD2, VPS51, RP11-340I6.4, SLC4A3, ALAD, ADGRB2, CHADL, SLC22A17, RNF220, MYO9B, RP11-114M5.3, GDI1, WASH3P, EML3, TBC1D2B, NINJ2, HGS, CTSD, RAB4B, ATP6V0E2, TECR, SLC32A1, SOX18,
ULK1, LINC00265-2P, SYMPK, BPIFB5P, PTGDS, PRDX2, FKBP8, TMEM125, TMEM175, IDUA, GPIHBP1, ATP6AP1, SGSM2, DBNDD2, ADIRF, HBA2, MAF1, STX11, HSPB8, SMG5, HSD17B1P1, SELENOW, PCBP4, UCKL1, RP11-295K3.1,
ALDOA, TUBB4B, PLXNB2, PFKL, PTPRS, EVI5L, CARNS1, CENPT, TSPAN32, GRINA, LMF2, CNP, CELSR2, ABHD8, POLR2A, CTRB1, ARF5, BRPF1, HDAC10, AL513122.1, DCAF13P3, ATP13A2, LPAR5, DMPK, RHAG,
OGDH, NAPRT, AGRN, WBP1, HAPLN2, ALDH4A1, JOSD2, MAGED4B, ACTR1B, DDR1, RAI1, ABCA2, AGT, SHD, PKN1, RAB11B, RSL24D1P6, ELOVL1, RASD1, CAPN1, MAPK8IP1, TUBB1, CLPTM1, LIMK1, RABAC1
